Organism: Homo sapiens
Source: Rat Genome Database disease ontology annotations
Evidence codes: IAGP association of genotype and phenotype; ISS sequence or structural similarity

Genes annotated directly (1):
- SNCA (synuclein alpha): IAGP from ClinVar; IAGP from OMIM; IAGP from ClinVar PMID:10482268; 12 more

Disease: Parkinson's disease 1
A late onset Parkinson's disease that has material basis in mutation in the SNCA gene, which encodes alpha-synuclein, on chromosome 4q22.1.
Identifier: DOID:0060367
Synonyms: atypical Parkinson's disease; atypical Parkinson disease; autosomal dominant Parkinson's disease; autosomal dominant Parkinson's disease 1; autosomal dominant Parkinson's disease 1, Lewy body; autosomal dominant Parkinson disease
Parent terms: is a autosomal dominant disease; is a late onset Parkinson's disease
